Organism: Homo sapiens
Source: MSigDB 2026.2.Hs, KEGG MEDICUS pathways

Members (18):
GABARAP GABARAPL1 GABARAPL2 GABRA1 GABRA2 GABRA3 GABRA4 GABRA5 GABRA6 GABRB1 GABRB2 GABRB3 GABRG1 GABRG2 GABRG3 NSF PLCL1 TRAK2

Set: KEGG_MEDICUS_REFERENCE_GABAA_RECEPTOR_TRAFFICKING
Pathway Definition from KEGG: (GABR+(GABARAP+GABARAPL1+GABARAPL2)+NSF) -> (GABR+TRAK2+PLCL1). GABAA receptor trafficking. Pathway ID: N01891. Pathway type: Reference. Pathway class: nt06544 Neuroactive ligand signaling.
Exact source: N01891
